# heterochromatin (GO:0000792)

Organism: Caenorhabditis elegans
Source: WormEnrichr library GO Cellular Component GeneRIF
Set type: genes linked to the term through PubMed papers that mention both

Genes (18):
- baf-1 (Barrier-to-autointegration factor 1)
- cec-4 (Chromo domain-containing protein cec-4)
- ego-1 (RNA-directed RNA polymerase)
- his-24 (Histone 24)
- hpl-1 (Chromobox protein homolog hpl-1)
- hpl-2 (Chromobox protein homolog hpl-2)
- jmjd-1.1 (JmjC domain-containing protein)
- lex-1 (Tat-binding homolog 7)
- lin-13 (Zinc finger protein lin-13)
- lin-35 (Retinoblastoma-like protein homolog lin-35)
- lmn-1 (Lamin-1)
- mes-4 (Histone-lysine N-methyltransferase mes-4)
- met-1 (Histone-lysine N-methyltransferase)
- met-2 (Histone-lysine N-methyltransferase met-2)
- morc-1 (ATPase morc-1)
- nrde-2 (Nuclear exosome regulator NRDE2)
- set-25 (Histone-lysine N-methyltransferase set-25)
- tam-1 (RING-type domain-containing protein)
